Organism: Homo sapiens
Source: miEAA, miRPathDB GO Biological process mature

microRNAs (4):
- hsa-miR-101-3p
- hsa-miR-495-3p
- hsa-miR-145-5p
- hsa-miR-34c-5p

microRNA set: chondrocyte hypertrophy
